Organism: Homo sapiens
Source: ChEA3 tissue library, skin
Content: genes co-expressed with the factor in samples of this tissue

Co-expressed genes (300):
YDJC, ADISSP, CCNO, NPM3, ZAR1, MRGBP, RP4-620E11.4, CYP1D1P, BAK1, PTGES2, TMEM141, MT1E, AHCY, SLC2A4RG, MANBAL, MRPL12, TMEM238, ENTR1, TUFM, C19orf33, UBAC1, RP11-442P12.2, SERPINF2, MTFP1, NLE1,
PRSS21, TEDC1, PAXX, SDF2L1, CHLSN, TSEN54, CD1D, MZT2A, RPL7P4, FPGS, TGM4, MRPL4, ARRDC1, SLC25A39, TNFSF9, FAU, RPS5, DPH2, DYNC2I2, IMP4, KRTCAP3, ZMYND19, NXT1, POLD2, RP4-742C19.12,
PRR7, RP11-11A5.1, RPS6KA4, MRPS2, PCSK9, RPS28P7, SAC3D1, CPA2, MT2A, LSM7, DCTPP1, ACD, DCXR, NUBP2, RPS21, PKMYT1, TIMM10, MPV17L2, F12, RPS2P5, PPP1R14B, KDF1, MRPS26, NSMF, FKBPL,
SLC38A5, MRPL11, BOP1, DUSP9, PORCN, RNF167, CCDC124, DDN, TNFRSF6B, DDT, PHF5A, RNF126, SLC25A1, URM1, METTL27, MRPS34, SUV39H1, DNPEP, ZDHHC12, GTF3C5, LSM2, MYBL2, PRKAR1B, STK16, SIGMAR1,
SLC25A10, RCE1, RPLP0, MLST8, COASY, ZNF511, CTB-60B18.23, NDUFB10, RHOD, VSTM2L, TCEA2, CLMB, PPDPF, PGA5, ZNF296, CRYGC, RP11-216L13.21, POC1A, RELL2, DRD2, TOMM40, CCNQ, LYLDT1, PPAN, DHCR7,
RPLP1, EMD, MZT2B, PRELID1, H2AX, ELMO3, ISOC2, DNPH1, MRPL41, ENDOG, ERI3, AC007325.4, RAB5IF, BANF1, CCDC61, RASSF7, HDAC3, NELFB, ECSIT, TRMT112, TIMM13, MPDU1, BCL2L12, RPS16, ATP5F1D,
PUSL1, CDCA5, HSPBP1, BIK, HDHD5, GTF2H4, BAX, UGT1A6, METTL26, POLE4, WDR5, DOLPP1, TUSC2, SNRPB, HRAS, NT5C, RP4-539M6.19, PEX10, IRAK1, PPP1CA, MRPS12, PAQR4, ESRRA, RPL27A, HOXC13,
WDR18, SNRNP25, RUVBL2, POLR2G, TEDC2, TRAF7, SURF6P1, HMCES, SOX15, MYBPHL, RPUSD1, IDH3B, LSM4, INTS5, TWNK, AC016700.6, SLC4A11, RP11-763B22.3, TSSC4, ADRM1, SSNA1, ZNHIT2, KLF16, ZNF219, TMEM265,
ALG3, RP11-573D15.1, NDUFAF8, SRM, GRWD1, BBLN, EI24, RPL35, NDOR1, COX8A, THOP1, MRPL28, AAMP, GFER, PRDX5, SLC33A2, CTD-2587H24.4, ZNF205, CARD19, RCC1, GSS, DPM2, CYC1, XRCC3, TBL3,
KATNB1, RP1-186E20.1, ABHD16B, FAM27B, SHMT2, GALE, TRMT61A, EMC6, CTC-447K7.1, SLC35A4, EIF6, ARHGEF16, PRMT1, AC004556.1, PPIH, RPS19BP1, B4GALT2, RP11-423H2.1, DOHH, ECI1, APRT, SERINC2, EIF5A, RP11-408P14.1, TSEN34,
ATAD3A, RPL8, SLC37A4, CHCHD10, TTLL12, C1orf122, CSF3, ALYREF, AURKB, TSSK6, ACTL10, OTUB1, MRPL37, CNKSR1, NR2C2AP, UBE2S, NDUFS8, E2F4, KRT8, TMEM222, SMIM22, SGTA, FBL, TP53, RANGRF,
L3MBTL2, FTSJ1, POLR2J, PACSIN3, MRPL38, AC004967.7, LAGE3, RALY, FAM174C, CDCA4, NICOL1, NDUFV1, ZNRD2, DUS3L, TSTD1, TSPAN17, NHP2, C11orf68, BRMS1, CDH24, BORCS8-MEF2B, PRPF19, RLN2, MVD, MVK

Transcription factor: ZNF488 (zinc finger protein 488)
